Disease: congenital nonspherocytic hemolytic anemia 9
Species: Homo sapiens
Database: Rat Genome Database disease ontology annotations
Description: A congenital nonspherocytic hemolytic anemia that has material basis in hemizygous or heterozygous mutation in the GATA1 gene on chromosome Xp11.
Identifier: DOID:0051008
Synonyms: CNSHA9; HAEADA; Hemolytic Anemia due to Elevated Adenosine Deaminase; Hemolytic Anemia due to Elevated Erythrocyte ADA
Parent terms: is a X-linked recessive disease; is a congenital nonspherocytic hemolytic anemia
Evidence codes: IAGP association of genotype and phenotype

Genes annotated directly (1):
- GATA1 (GATA binding protein 1): IAGP from OMIM; IAGP from ClinVar PMID:28492532
